Organism: Homo sapiens
Source: miEAA, miRPathDB Reactome mature

microRNAs (5):
- hsa-miR-3152-5p
- hsa-miR-629-5p
- hsa-miR-34a-5p
- hsa-miR-2392
- hsa-miR-3605-5p

microRNA set: TRAIL signaling
